Organism: Drosophila melanogaster
Source: FlyBase gene groups

Members (3):
- CG8541 (uncharacterized protein)
- CG8543 (uncharacterized protein)
- CG7548 (uncharacterized protein)

Gene group: Cpf cuticle protein family (CPF)
Identifier: FBgg0001174
Parent terms: subgroup of Cuticle protein families (CP)
